microRNA set: CD164
Species: Homo sapiens
Database: miEAA, NPInter precursor

microRNAs (9):
- hsa-mir-411
- hsa-mir-137
- hsa-mir-181c
- hsa-mir-30c-1
- hsa-mir-24-1
- hsa-mir-6807
- hsa-mir-150
- hsa-mir-181d
- hsa-mir-206
